ERVFRD-1 (Homo sapiens): relations recorded in curated interaction databases

ERVFRD-1 interacts with APP (BioGRID) [PMID 21832049]; BCL2L2 (IntAct/BioGRID) [PMID 32296183]; BCL2L2-PABPN1 (IntAct/BioGRID) [PMID 32296183]; CACNG1 (IntAct) [PMID 32296183]; CCL4L1 (IntAct/BioGRID) [PMID 32296183]; CCL4L2 (IntAct/BioGRID) [PMID 32296183]; EHHADH (IntAct) [PMID 32296183]; ERMP1 (IntAct/BioGRID) [PMID 32296183]; FAM3C (IntAct) [PMID 32296183]; FXR1 (IntAct/BioGRID) [PMID 21653829]; GIMAP1 (IntAct) [PMID 32296183]; GPHB5 (IntAct/BioGRID) [PMID 32296183]; MFSD2A (IntAct) [PMID 26853155]; MIP (IntAct/BioGRID) [PMID 32296183]; NINJ2 (IntAct/BioGRID) [PMID 32296183]; NXPE3 (IntAct/BioGRID) [PMID 32296183]; PAEP (IntAct/BioGRID) [PMID 32296183]; PMP22 (IntAct) [PMID 32296183]; SEC22A (IntAct/BioGRID) [PMID 32296183]; SLC30A8 (IntAct/BioGRID) [PMID 32296183]; SLC41A2 (IntAct/BioGRID) [PMID 32296183]; TAP1 (IntAct/BioGRID) [PMID 32296183]; TMEM60 (IntAct) [PMID 32296183]; TMPRSS4 (IntAct/BioGRID) [PMID 32296183]; VAMP5 (IntAct) [PMID 32296183].